Organism: Homo sapiens
Source: Enrichr library Orphanet Augmented 2021
Set type: genes associated with a disease
Resource: http://www.orphadata.org/

Genes (102):
- AEBP1 (AE binding protein 1)
- ARMCX1 (armadillo repeat containing X-linked 1)
- ARMCX2 (armadillo repeat containing X-linked 2)
- ASTN1 (astrotactin 1)
- ATP1A2 (ATPase Na+/K+ transporting subunit alpha 2)
- BEX1 (brain expressed X-linked 1)
- BRINP1 (BMP/retinoic acid inducible neural specific 1)
- C11orf87 (chromosome 11 open reading frame 87)
- CADM3 (cell adhesion molecule 3)
- CDO1 (cysteine dioxygenase type 1)
- CLIP3 (CAP-Gly domain containing linker protein 3)
- CNTN3 (contactin 3)
- COL11A1 (collagen type XI alpha 1 chain)
- CRMP1 (collapsin response mediator protein 1)
- CYYR1 (cysteine and tyrosine rich 1)
- DAB1 (DAB adaptor protein 1)
- DCHS1 (dachsous cadherin-related 1)
- DKK3 (dickkopf Wnt signaling pathway inhibitor 3)
- DOK5 (docking protein 5)
- DPYSL3 (dihydropyrimidinase like 3)
- EFS (embryonal Fyn-associated substrate)
- FBXL7 (F-box and leucine rich repeat protein 7)
- GABRA5 (gamma-aminobutyric acid type A receptor subunit alpha5)
- GAL3ST3 (galactose-3-O-sulfotransferase 3)
- GALNT17 (polypeptide N-acetylgalactosaminyltransferase 17)
- GAP43 (growth associated protein 43)
- HAPLN4 (hyaluronan and proteoglycan link protein 4)
- HEPH (hephaestin)
- JAM3 (junctional adhesion molecule 3)
- KCNIP1 (potassium voltage-gated channel interacting protein 1)
- LDB2 (LIM domain binding 2)
- LRCH2 (leucine rich repeats and calponin homology domain containing 2)
- LRRC4C (leucine rich repeat containing 4C)
- LRRN1 (leucine rich repeat neuronal 1)
- LRRTM1 (leucine rich repeat transmembrane neuronal 1)
- MAGED4 (MAGE family member D4)
- MAGED4B (MAGE family member D4B)
- MAGEL2 (MAGE family member L2)
- MAP6 (microtubule associated protein 6)
- MEGF10 (multiple EGF like domains 10)
- NACAD (NAC alpha domain containing)
- NAP1L3 (nucleosome assembly protein 1 like 3)
- NDN (necdin, MAGE family member)
- NEFM (neurofilament medium chain)
- NFASC (neurofascin)
- NLGN4X (neuroligin 4 X-linked)
- NPTX2 (neuronal pentraxin 2)
- NREP (neuronal regeneration related protein)
- NRXN1 (neurexin 1)
- NTM (neurotrimin)
- NUDT10 (nudix hydrolase 10)
- OPCML (opioid binding protein/cell adhesion molecule like)
- PABPC5 (poly(A) binding protein cytoplasmic 5)
- PCDHB15 (protocadherin beta 15)
- PCDHB5 (protocadherin beta 5)
- PCDHGB6 (protocadherin gamma subfamily B, 6)
- PDZRN3 (PDZ domain containing ring finger 3)
- PLP1 (proteolipid protein 1)
- PLPPR4 (phospholipid phosphatase related 4)
- PNMA8B (PNMA family member 8B)
- PTN (pleiotrophin)
- PTPRD (protein tyrosine phosphatase receptor type D)
- PTPRN (protein tyrosine phosphatase receptor type N)
- RCAN2 (regulator of calcineurin 2)
- RGS7BP (regulator of G protein signaling 7 binding protein)
- RUNX1T1 (RUNX1 partner transcriptional co-repressor 1)
- SEMA5B (semaphorin 5B)
- SFRP1 (secreted frizzled related protein 1)
- SFRP2 (secreted frizzled related protein 2)
- SHISA6 (shisa family member 6)
- SLC22A17 (solute carrier family 22 member 17)
- SNORD115@
- SNORD116@
- SNRPN (small nuclear ribonucleoprotein polypeptide N)
- SPARC (secreted protein acidic and cysteine rich)
- ST8SIA2 (ST8 alpha-N-acetyl-neuraminide alpha-2,8-sialyltransferase 2)
- STMN2 (stathmin 2)
- SYT4 (synaptotagmin 4)
- TAFA5 (TAFA chemokine like family member 5)
- TCEAL2 (transcription elongation factor A like 2)
- TCEAL5 (transcription elongation factor A like 5)
- TCEAL7 (transcription elongation factor A like 7)
- THY1 (Thy-1 cell surface antigen)
- TMEM132C (transmembrane protein 132C)
- TMEM178A (transmembrane protein 178A)
- TMEM179 (transmembrane protein 179)
- TMEM200C (transmembrane protein 200C)
- TMEM35A (transmembrane protein 35A)
- TMEM47 (transmembrane protein 47)
- TRIL (TLR4 interactor with leucine rich repeats)
- TRO (trophinin)
- TSPAN11 (tetraspanin 11)
- TUB (TUB bipartite transcription factor)
- UNC5D (unc-5 netrin receptor D)
- VAT1L (vesicle amine transport 1 like)
- ZNF135 (zinc finger protein 135)
- ZNF334 (zinc finger protein 334)
- ZNF415 (zinc finger protein 415)
- ZNF423 (zinc finger protein 423)
- ZNF454 (zinc finger protein 454)
- ZSCAN1 (zinc finger and SCAN domain containing 1)
- ZSCAN18 (zinc finger and SCAN domain containing 18)

Gene list: Prader-Willi syndrome due to imprinting mutation ORPHA:177910
